Set: PMC9643577-Table2.XLSX-Down-female-Gene Symbol
Species: Homo sapiens
Database: Enrichr library Rummagene signatures
Study: PMC9643577
Set type: gene sets mined from supplementary tables of open-access papers
Resource: https://rummagene.com/

Labelled down (625):
FECH, PDXK, AOAH, RBP3, NPL, KCTD7, KCNJ15, KIR3DP1, HNRNPUL2, POMT1, PPM1H, ZCCHC2, CA4, BAIAP3, RUNX2, KDM8, RAG2, MEF2D, SIGLEC5, UNC119, CDH4, PDE12, FAM13A, HOGA1, TBC1D5,
NAV3, CD300LB, GGA2, KCNJ6, KCNIP2, APOE, PDE7A, KCNK3, TBR1, MYT1L, AICDA, TFPI2, CLIC5, HBB, RIOX2, PIDD1, RRAGD, POLR2J2, PAK3, SSX6P, KIR3DL2, PLEKHM3, TAF6L, NEURL3, RNF141,
PCDHB4, LRRC43, LST1, GIPC3, SERGEF, GPR88, SSX9P, SLC7A8, ARMC3, ATP6V0A2, ZNF385B, SCTR, BIVM, LILRA3, SLC25A18, IKZF3, FGF22, MTSS1, R3HDML, WDR91, RNASE1, SLC29A3, CLPS, TRIM3, HBP1,
PKNOX2, KIR2DS4, ARSB, SPATA13, TPST2, DEDD, CXCR1, MCM9, ITGB2, SLC15A3, TBCEL, UNC45B, CXCL6, SCUBE3, PFN4, RGS22, PKD2L1, INSM2, CHRD, CLYBL, DBNDD1, CASS4, NDEL1, SLC39A8, MEX3C,
PCDHB13, ROBO2, RRP8, SKAP2, SLC6A2, CLEC18B, LRRN2, SLC1A7, KIR3DS1, MBLAC2, PPP2R3B, CNPY3, FPR1, SIGLEC14, DCLK1, RBBP9, ACAD10, ATP6V0A1, CLEC18C, ZNF318, CUZD1, CLDND2, GGTLC2, SUPT6H, RALGAPA1,
RFTN2, NPTX2, DHRS2, RGS14, PCNX4, CTLA4, CADM1, PPP1R7, SSX2, SMARCA4, CFAP251, CSRNP3, SNPH, STIMATE, RGS1, DCAF15, GLI3, PTGDS, POLR2J3, AQP8, USP51, RHOB, AQP12B, SSX2B, ATP2A3,
ANKRD7, FIGN, USP44, TEX264, HMCN2, TRMT1L, RASGRP3, TOX2, LILRA1, CLEC7A, ZDHHC8, GAMT, CCKAR, KIR2DP1, KIR2DL5B, SARDH, SRSF5, MIS18BP1, CDH9, CIDEA, PPP2R2D, KRT222, EPG5, RASSF4, SPECC1,
CD37, LRCH4, SSX7, UBE3B, SIRPB1, VAV3, FCGR2A, EPB41L4B, HLA-DRA, PREX1, INVS, RHOT1, ACAT1, OLFM2, AJAP1, PYHIN1, RAB39B, SH3GL2, FRMD8P1, RRP12, CHST9, CELA2A, NFIC, ZNF836, RHOF,
RNF144B, DUSP16, CACNG2, JAKMIP1, HIF3A, BAZ2A, NEUROG1, POLB, OTOF, CLEC18A, ST3GAL4, PTDSS2, ADPRHL1, KIR2DS5, GGT3P, CXCR2, PKIB, TTYH2, MNDA, CLEC4G, SERPINI2, FGFR1, PSEN2, LILRA4, BRAP,
TMEM52, ADAM7, ADAMTSL5, KCNIP3, SOST, KIR2DS3, KLHL32, MLANA, LILRB2, CASTOR1, RIC3, CTNND2, INSL6, SNX20, LZTS1, IL36RN, TAF12, TEX46, TMEM59, P2RY2, SCGB1C2, INO80D, GGTLC1, MYCN, TYROBP,
TBX19, GCSAM, TLR2, MAFB, KLK1, POLR2J, SSX1, ING5, NTF3, NCF4, KIR2DL3, LILRB1, HSPA1L, PIP, DNMT3B, ITIH4, GABRG2, LGALS2, FBXO24, KIR2DS1, CD209, ZNF831, STRBP, C3AR1, FEM1B,
SRGAP3, STC2, GNG7, NOTCH2, CD300A, ADAMTS17, GPR146, SLC8A1, MYO3B, CFAP91, KIR2DL1, EXOG, SOS2, CD74, RTN1, NRG4, SSX8P, SPSB4, MACROH2A1, TPRA1, SSX3, JOSD2, TFEC, FIZ1, ZNF729,
PRKD2, ERC2, SYT3, KRT25, BCL2, KIR2DL5A, SERPINI1, HBD, NUAK2, LYNX1, EFCAB3, TMEM221, UBQLNL, SYT16, PNLIPRP1, SLCO2B1, RBFOX3, PWWP2B, CTSW, SIRT5, SLC6A11, PLG, TTYH3, CDH22, DIAPH3,
SESN3, UBE2I, RORC, DNAJB1, CGAS, NQO2, PELI2, INO80, DENND1A, BHLHA15, TGFBR2, GRIP1, DENND6B, IL31RA, TRAPPC12, HSD17B4, UNC93B1, CCDC33, XCL2, ITGA2B, FRMD8, PLCXD2, CLEC12B, CISH, LRP2BP,
MMP15, PRRT3, TIMD4, PGK1, OR8G1, MYL7, SART3, ZBTB44, ZNF683, SBF1, G6PC1, GIT2, SLITRK5, ADAMTSL1, SLC25A27, CD86, UBASH3B, EVI5L, TMED6, ITGAL, BNIPL, ZNF569, SSX5, MALT1, APLP1,
LIAS, ACOXL, GATA2, GLT1D1, PARVG, CYP7B1, KIAA0825, LPAR3, ARG1, FBRSL1, TUNAR, RHBDL3, CFAP69, RPH3A, KCNC4, DNAJC9, DUOX1, CDKN2A, ELL, RPS6KA4, EGF, TSPAN3, ANP32CP, CD84, MUC15,
MAPK1, AMER2, GGT1, LIN7A, ARHGEF2, PKN1, FXYD2, HBA1, TMCO5A, GPR156, PROX1, AFF3, OGDH, EBI3, PRDM16, SIRPG, NADK, CTRC, DGKE, SCGB1C1, NIT1, MDM2, TEX11, CEP19, LILRB5,
WNT7B, SLC35F3, HGFAC, CXCL5, TMOD4, VPS26A, CPA2, ZNF267, DTX1, TMCO4, HBE1, XCL1, GATM, SPATA6L, KIAA1217, ATP13A2, FCGR2C, VEPH1, DYRK1A, TAF1C, GPR161, CHD2, ARL3, ALOX15B, ERG,
MORN3, PGM5, MEIOB, CDKN2B, ANO1, ZNF383, INSL5, REG3G, CCDC148, GTF3C2, B3GNT6, SEL1L, FOXRED2, SMR3B, MCM5, PLA2G12A, RSPH3, PFAS, SIRT4, SRGAP1, LZTS2, APH1B, LPP, ZNF710, SDHB,
ANP32A, SLC1A6, FCGR2B, CD46, TIMM22, BMP7, ADAM21, CROT, PCDHB8, HAVCR2, MDN1, CLCN4, CNR1, LILRA6, ALB, FGD2, MPPE1, NCF2, TREML4, MIPOL1, MPPED2, DHH, CELA2B, ATP6V1E2, AQP12A,
CPEB3, AVPR2, KIR3DL3, EPHB2, WDR49, SORBS2, LIMCH1, VIPAS39, PLEKHG3, RAVER2, ENPP5, KCNJ5, SHLD1, ZC3H10, ERO1B, CATSPERT, SYCN, ADCK2, NRK, MC3R, ORC4, TMEM170B, GRIK1, CDH18, KIF27,
UQCR11, TP63, SSTR4, KCNJ3, GMIP, MAST4, CD19, GGT2P, CORIN, SFT2D3, HBA2, AKNAD1, KIR2DL2, MPV17, OBSL1, KIR2DL4, SLC4A1, INTS4, TCAP, PCMTD1, LYNX1-SLURP2, KLHL12, TBL3, CLDN20, SLC30A5,
GNAL, CYTH4, RCBTB1, CAMK1, KATNB1, CD4, IQUB, STK11IP, PPP1R3B, GRM5, ACHE, EPHA6, CLBA1, THEM5, RBP1, MCF2L, VTA1, ASXL3, RPS28, PPP1R37, SERPINA5, BCKDHB, LILRA2, DPYSL4, UQCC1,
CIITA, SSX4B, CTRL, KCNJ4, SPX, PVR, GGTLC3, LRTM2, BCL11A, ARHGAP23, FGL1, WWC2, CFAP43, GUCY1A2, POLR1H, TOP3A, KIR2DS2, SSX4, ZNF317, ERP27, IFI30, PRPF18, PCDHB5, TEKT2, COMMD9,
KLF12, KCNJ16, PIK3CG, TMEM255A, CFTR, PLD3, MSH6, ACAP1, GP2, VIPR2, FAM120C, SMPDL3A, CASR, PIK3AP1, ZNF841, FLT3, MZF1, HABP4, SIAE, CYFIP2, SLC6A17, ATN1, KIR3DL1, FLACC1, TAL1
